Organism: Aspergillus nidulans FGSC A4
Source: Gene Ontology annotations
Aspect: cellular component
Evidence codes: IEA electronic annotation

Genes annotated directly (1):
- ANIA_03668 (putative PHD finger domain protein): part of, IEA

GO term: RSF complex
An ISWI complex that contains an ATPase subunit of the ISWI family (SNF2H in mammals) and an RSF1 homolog. It mediates nucleosome deposition and generates regularly spaced nucleosome arrays. In mammals, RSF is involved in regulation of transcription from RNA polymerase II promoters).
Identifier: GO:0031213
Synonyms: remodeling and spacing factor complex
Parent terms: is a ISWI-type complex
